Mtf2 (metal response element binding transcription factor 2)
Mus musculus, TransmiR v3, ChIP-seq

Level 1: binding at a predicted promoter (196):
mmu-mir-669a-7, mmu-mir-21c, mmu-mir-466m, mmu-mir-669k, mmu-mir-3102, mmu-mir-182, mmu-mir-669i, mmu-mir-3475, mmu-mir-692-2, mmu-mir-8111, mmu-mir-669a-6, mmu-mir-488, mmu-mir-9b-3, mmu-mir-6546, mmu-mir-466c-2, mmu-mir-466c-1, mmu-mir-669a-9, mmu-mir-297b, mmu-mir-669p-1, mmu-mir-5120, mmu-mir-466h, mmu-mir-7239, mmu-mir-342, mmu-mir-17, mmu-mir-466f-3,
mmu-mir-3086, mmu-mir-7240, mmu-mir-467d, mmu-mir-467a-1, mmu-mir-467a-3, mmu-mir-669a-10, mmu-mir-467c, mmu-mir-129b, mmu-mir-92a-1, mmu-mir-5129, mmu-mir-669h, mmu-mir-1912, mmu-mir-7225, mmu-mir-669o, mmu-mir-466g, mmu-mir-503, mmu-mir-467a-10, mmu-mir-101c, mmu-mir-8108, mmu-mir-466b-1, mmu-mir-218-1, mmu-mir-6957, mmu-mir-9b-1, mmu-mir-467a-6, mmu-mir-7216,
mmu-mir-466o, mmu-mir-6944, mmu-mir-137, mmu-mir-455, mmu-mir-466d, mmu-mir-6236, mmu-mir-351, mmu-mir-7093, mmu-mir-669m-1, mmu-mir-297a-2, mmu-mir-203b, mmu-mir-7052, mmu-mir-335, mmu-mir-669f, mmu-mir-690, mmu-mir-96, mmu-mir-669d-2, mmu-mir-1911, mmu-mir-6956, mmu-mir-467a-5, mmu-mir-10a, mmu-mir-6369, mmu-mir-669c, mmu-mir-466b-6, mmu-mir-1199,
mmu-mir-466l, mmu-mir-764, mmu-mir-3087, mmu-mir-8097, mmu-mir-669j, mmu-mir-187, mmu-mir-467e, mmu-mir-466f-2, mmu-mir-297a-4, mmu-mir-6402, mmu-mir-9718, mmu-mir-124-2, mmu-mir-466n, mmu-mir-7021, mmu-mir-3067, mmu-mir-196b, mmu-mir-7a-2, mmu-mir-7025, mmu-mir-669m-2, mmu-mir-6976, mmu-mir-5131, mmu-mir-466b-4, mmu-mir-124b, mmu-mir-19b-1, mmu-mir-466b-2,
mmu-mir-497a, mmu-mir-448, mmu-mir-9-2, mmu-mir-669b, mmu-mir-1900, mmu-mir-12205, mmu-mir-7117, mmu-mir-1970c, mmu-mir-467a-4, mmu-mir-3473c, mmu-mir-466p, mmu-mir-5126, mmu-mir-615, mmu-mir-6916, mmu-mir-204, mmu-mir-669p-2, mmu-mir-6999, mmu-mir-669a-5, mmu-mir-7023, mmu-mir-6929, mmu-mir-3552, mmu-mir-12200, mmu-mir-1264, mmu-mir-9b-2, mmu-mir-128-2,
mmu-mir-19a, mmu-mir-8109, mmu-mir-18a, mmu-mir-1298, mmu-mir-669e, mmu-mir-1902, mmu-mir-669a-3, mmu-mir-12186, mmu-mir-322, mmu-mir-6352, mmu-mir-12201, mmu-mir-3968, mmu-mir-297c, mmu-mir-7226, mmu-mir-466b-3, mmu-mir-12194, mmu-mir-466b-7, mmu-mir-669l, mmu-mir-669a-2, mmu-mir-669g, mmu-mir-152, mmu-mir-669a-11, mmu-mir-7040, mmu-mir-669d, mmu-mir-669a-4,
mmu-mir-6941, mmu-mir-6991, mmu-mir-466b-5, mmu-mir-297a-3, mmu-mir-1932, mmu-mir-467a-7, mmu-mir-378a, mmu-mir-467b, mmu-mir-467a-8, mmu-mir-195a, mmu-mir-383, mmu-mir-6337, mmu-mir-669a-8, mmu-mir-1231, mmu-mir-721, mmu-mir-3075, mmu-mir-466c-3, mmu-mir-20a, mmu-mir-6990, mmu-mir-1903, mmu-mir-669a-12, mmu-mir-483, mmu-mir-504, mmu-mir-6980, mmu-mir-1901,
mmu-mir-6896, mmu-mir-467a-2, mmu-mir-6387, mmu-mir-804, mmu-mir-183, mmu-mir-12203, mmu-mir-6939, mmu-mir-6981, mmu-mir-6241, mmu-mir-466e, mmu-mir-3065, mmu-mir-3471-1, mmu-mir-467a-9, mmu-mir-466b-8, mmu-mir-669a-1, mmu-mir-466f-1, mmu-mir-3105, mmu-mir-466a, mmu-mir-12181, mmu-mir-7687, mmu-mir-6911

Level 2: binding at a promoter supported by high-throughput data (148):
mmu-let-7b, mmu-let-7c-2, mmu-mir-10b, mmu-mir-1191b, mmu-mir-1224, mmu-mir-124-1, mmu-mir-124-3, mmu-mir-1247, mmu-mir-129-1, mmu-mir-132, mmu-mir-133a-2, mmu-mir-135a-1, mmu-mir-135b, mmu-mir-139, mmu-mir-149, mmu-mir-153, mmu-mir-155, mmu-mir-1843a, mmu-mir-188, mmu-mir-1895, mmu-mir-1927, mmu-mir-1933, mmu-mir-193a, mmu-mir-193b, mmu-mir-1942,
mmu-mir-1948, mmu-mir-1962, mmu-mir-1a-1, mmu-mir-203, mmu-mir-212, mmu-mir-218-2, mmu-mir-219a-2, mmu-mir-21b, mmu-mir-26a-1, mmu-mir-29b-2, mmu-mir-29c, mmu-mir-3078, mmu-mir-3081, mmu-mir-3093, mmu-mir-3097, mmu-mir-3103, mmu-mir-3104, mmu-mir-3106, mmu-mir-3108, mmu-mir-3109, mmu-mir-326, mmu-mir-338, mmu-mir-340, mmu-mir-345, mmu-mir-346,
mmu-mir-3472, mmu-mir-3473f, mmu-mir-34b, mmu-mir-34c, mmu-mir-3547, mmu-mir-362, mmu-mir-365-1, mmu-mir-374b, mmu-mir-375, mmu-mir-3967, mmu-mir-421, mmu-mir-449a, mmu-mir-449b, mmu-mir-449c, mmu-mir-466q, mmu-mir-486a, mmu-mir-486b, mmu-mir-489, mmu-mir-490, mmu-mir-500, mmu-mir-501, mmu-mir-5046, mmu-mir-5101, mmu-mir-5103, mmu-mir-5123,
mmu-mir-5130, mmu-mir-532, mmu-mir-551b, mmu-mir-5624, mmu-mir-5709, mmu-mir-5710, mmu-mir-574, mmu-mir-592, mmu-mir-6335, mmu-mir-6336, mmu-mir-6374, mmu-mir-6394, mmu-mir-6399, mmu-mir-6403, mmu-mir-6405, mmu-mir-653, mmu-mir-6538, mmu-mir-681, mmu-mir-6898, mmu-mir-6901, mmu-mir-6906, mmu-mir-6909, mmu-mir-691, mmu-mir-6919, mmu-mir-6928,
mmu-mir-6934, mmu-mir-694, mmu-mir-6945, mmu-mir-6953, mmu-mir-6963, mmu-mir-6964, mmu-mir-6973b, mmu-mir-6974, mmu-mir-6985, mmu-mir-7000, mmu-mir-7001, mmu-mir-7010, mmu-mir-7031, mmu-mir-7032, mmu-mir-7039, mmu-mir-7041, mmu-mir-7043, mmu-mir-7044, mmu-mir-7047, mmu-mir-7050, mmu-mir-7056, mmu-mir-7057, mmu-mir-7074, mmu-mir-708, mmu-mir-7080,
mmu-mir-7086, mmu-mir-711, mmu-mir-7119, mmu-mir-7213, mmu-mir-7224, mmu-mir-7231, mmu-mir-7236, mmu-mir-7243, mmu-mir-763, mmu-mir-7659, mmu-mir-7662, mmu-mir-7664, mmu-mir-7673, mmu-mir-8095, mmu-mir-8104, mmu-mir-8106, mmu-mir-8107, mmu-mir-8116, mmu-mir-873a, mmu-mir-876, mmu-mir-879, mmu-mir-9-1, mmu-mir-9-3
